MP_ABNORMAL_TROPHOBLAST_GIANT_CELL_PROLIFERATION
Mus musculus, MSigDB 2026.2.Mm, Mammalian Phenotype Ontology

abnormality in the expansion rate of the trophoblast giant cell population by cell division

Exact source: MP:0010039

Members (5):
Chordc1, Cops5, Pold3, Slc38a4, Tada3
